Relations of Homo sapiens ACO2 in MSigDB transcription factor motif sets, through Pathway Commons

ACO2 has its expression controlled by AR; ATP12A; E2F1; E2F4; ELK1; ESRRA; FOXN1; LEF1; RB1; RORA; SF1; SP1; TFDP1; TFDP2; VDR.